GO term: U7 snRNP
Species: Xenopus tropicalis
Database: Gene Ontology annotations
Description: A ribonucleoprotein complex that contains the U7 snRNA and is required for the 3'-end processing of replication-dependent histone pre-mRNAs.
Identifier: GO:0005683
Synonyms: snRNP U7
Parent terms: is a small nuclear ribonucleoprotein complex
Aspect: cellular component
Evidence codes: IBA biological aspect of ancestor

Genes annotated directly (1):
- lsm11 (LSM11, U7 small nuclear RNA associated): part of, IBA
